# PD234026

Organism: Homo sapiens
Source: Probes & Drugs

Targets (5):
- AMPC: biochemical pActivity 4.35
- GLI1 (GLI family zinc finger 1): biochemical pActivity 5.14
- HTT (huntingtin): biochemical pActivity 4.8
- LMNA (lamin A/C): biochemical pActivity 4.7
- RORC (RAR related orphan receptor C): biochemical pActivity 4.72
